GO term: regulation of actin filament length
Species: Bos taurus
Database: Gene Ontology annotations
Description: Any process that controls the length of actin filaments in a cell.
Identifier: GO:0030832
Parent terms: is a regulation of cellular component size; is a regulation of actin cytoskeleton organization
Child terms with annotated genes: regulation of actin polymerization or depolymerization (94)
Aspect: biological process
Evidence codes: IBA biological aspect of ancestor; IEA electronic annotation

Genes annotated directly (3):
- EPS8 (EGFR pathway substrate 8, signaling adaptor): involved in, IEA
- MYO3A (myosin IIIA): involved in, IBA
- MYO3B (myosin IIIB): involved in, IBA; IEA

Further genes annotated to more specific terms (93):
ABITRAM ACTN2 ADD2 ADD3 ALOX15 ARF6 ARFGEF1 ARHGAP18 ARHGAP35 ARPC5 ARPC5L AVIL BAIAP2 BAIAP2L1 BAIAP2L2 CAPG CAPZA1 CAPZA2 CAPZA3 CAPZB CCL11 CCL26 CDC42EP1 CDC42EP2 CDC42EP4
CDC42EP5 CFL2 COTL1 CRACD CSF3 CYFIP1 CYFIP2 CYRIA CYRIB DBNL DSTN E1BHJ0 F2RL1 FER GBA2 GSN HAX1 HCLS1 HIP1R KANK1 KANK2 KANK3 KANK4 LATS1 LIMA1
LMOD1 LMOD2 LMOD3 MTPN NCK1 NCKAP1 NCKAP1L PDXP PFN1 PFN2 PFN3 PIK3CA PLEK PLEKHG2 PLEKHH2 PRKCD PRKCE PTK2B PYCARD RASA1 SCIN SH3BP1 SPTB SPTBN1 SPTBN2
SPTBN4 SSH1 SSH2 SSH3 SVIL SWAP70 TMOD1 TMOD2 TMOD3 TMOD4 TMSB4 TWF1 TWF2 VASP VIL1 VILL WAS WDR1
